# BCAP31

Organism: Homo sapiens
Source: Harmonizome dataset Pathway Commons Protein-Protein Interactions
Set type: interacting protein
Association: protein-protein associations from low-throughput or high-throughput protein-protein interaction data
Measurement: association by data aggregation

B-cell receptor-associated protein 31. This gene encodes a member of the B-cell receptor associated protein 31 superfamily. The encoded protein is a multi-pass transmembrane protein of the endoplasmic reticulum that is involved in the anterograde transport of membrane proteins from the endoplasmic reticulum to the Golgi and in caspase 8-mediated apoptosis. Microdeletions in this gene are associated with contiguous ABCD1/DXS1375E deletion syndrome (CADDS), a neonatal disorder. Alternative splicing of this gene results in multiple transcript variants. Two related pseudogenes have been identified on chromosome 16. [provided by RefSeq, Jan 2012] (NCBI Entrez Gene Database, 10134)

Genes (1508):
AAK1, ABCD3, ABHD12, ABI1, ABR, ACACA, ACADVL, ACAP2, ACOT11, ACOT8, ACOX1, ACSF2, ACSL1, ACSL3, ACSL4, ACTB, ACTG1, ACTL6A, ACTN1, ACTN4, ADAM10, ADRM1, AFG3L2, AGK, AGPS,
AGRN, AHCY, AHNAK, AHSG, AIDA, AIFM1, AIMP1, AIMP2, AKAP8L, AKT1S1, ALB, ALDH3A2, ALDOA, ALG1, ALYREF, ANAPC7, ANKFY1, ANKRD11, ANP32A, ANXA1, ANXA11, ANXA2, ANXA3, ANXA4, ANXA5,
ANXA6, ANXA7, ANXA9, AP1G1, AP1M2, AP1S1, AP2A1, AP2A2, AP2B1, AP2M1, AP3B1, AP3D1, AP3M1, AP3S1, APMAP, APOB, APP, APPL2, ARAF, ARAP1, ARAP3, ARCN1, ARF1, ARF4, ARF6,
ARFGEF1, ARFGEF2, ARFRP1, ARG1, ARHGAP1, ARHGAP17, ARHGAP18, ARHGAP35, ARHGAP8, ARHGEF1, ARHGEF10L, ARHGEF2, ARHGEF26, ARL1, ARL15, ARL2, ARL5A, ARL6IP1, ARL8A, ARL8B, ASAH1, ASPH, ASPSCR1, ATAD3A, ATAD3B,
ATF2, ATG3, ATG5, ATG7, ATL2, ATL3, ATM, ATP1A1, ATP1B3, ATP2A2, ATP2A3, ATP2B4, ATP4A, ATP5F1A, ATP5F1B, ATP5F1C, ATP5F1D, ATP5MF, ATP5MG, ATP5MK, ATP5PB, ATP5PD, ATP5PF, ATP5PO, ATP6V0C,
ATP6V0D1, ATP6V1A, ATP6V1B2, ATP6V1C1, ATP6V1C2, ATP6V1D, ATP6V1E1, ATP6V1G1, ATP6V1H, ATR, ATXN10, ATXN2L, AUP1, AURKA, AURKB, AZI2, B3GNT1, BAG2, BAIAP2, BASP1, BAX, BAZ1A, BAZ1B, BCAP29, BCCIP,
BCL2, BCL2L1, BET1, BFAR, BIN1, BLOC1S1, BLOC1S2, BLOC1S4, BLOC1S5, BLOC1S6, BMP2K, BNIP1, BSG, BZW1, C1QBP, C3, CAB39, CACYBP, CAD, CADPS2, CALCOCO2, CALM1, CALR, CALU, CAMK1D,
CAMK2D, CAMK2G, CAMKK2, CANX, CAP1, CAPRIN1, CASK, CASP1, CASP3, CASP7, CASP8, CAT, CAVIN1, CCDC124, CCDC47, CCDC50, CCDC85C, CCNC, CCND1, CCNT1, CCT2, CCT3, CCT4, CCT5, CCT6A,
CCT7, CCT8, CD44, CDC23, CDC42, CDC42BPB, CDC42BPG, CDC42SE2, CDC5L, CDIPT, CDK1, CDK11A, CDK19, CDK3, CDK4, CDK5, CENPV, CEPT1, CERS1, CFL1, CFTR, CHCHD2, CHCHD3, CHCHD6, CHD3,
CHD4, CHEK1, CHLSN, CHMP1A, CHMP1B, CHMP2A, CHMP5, CHMP6, CHP1, CIB1, CIP2A, CISD2, CKAP4, CKAP5, CLASP2, CLCC1, CLCN7, CLIC1, CLN5, CLPB, CLPP, CLPTM1, CLPX, CLTA, CLTC,
CNN2, CNPY3, COG3, COG4, COG5, COL8A1, COLGALT1, COMMD3, COMT, COPA, COPB1, COPB2, COPE, COPG1, COPG2, COPZ1, COX17, COX4I1, COX5A, COX6C, COXFA4, CPLX1, CPNE1, CPNE3, CPT2,
CS, CSE1L, CSNK1A1, CSNK1D, CSNK2A1, CSNK2A2, CSTF1, CTNNB1, CTNND1, CTSA, CTTN, CUX1, CYB5B, CYB5R3, CYC1, CYCS, CYP51A1, DAD1, DARS1, DCD, DCTN2, DCTN3, DDB1, DDOST, DDR1,
DDX20, DDX21, DDX39B, DDX5, DERL1, DES, DGKK, DGKQ, DHCR7, DHRS7, DHRS7B, DHX15, DHX9, DIAPH1, DIDO1, DLAT, DLD, DLST, DNAJA1, DNAJA2, DNAJA4, DNAJB12, DNAJC10, DNAJC11, DNAJC13,
DNAJC7, DNM1L, DNM2, DNMBP, DOCK1, DOCK5, DOCK6, DOP1B, DPM1, DSC1, DSG1, DSP, DST, DTNBP1, DUSP3, DYNC1H1, DYNC1I2, DYNC1LI1, DYNC1LI2, DYNLL1, DYNLRB1, ECPAS, ECSIT, EEA1, EEF1B2,
EEF1D, EEF1G, EEF2, EFTUD2, EGFR, EHD1, EHD4, EIF2B1, EIF2B2, EIF2B3, EIF2B4, EIF2B5, EIF2D, EIF2S1, EIF3A, EIF3B, EIF3C, EIF3D, EIF3E, EIF3F, EIF3G, EIF3H, EIF3I, EIF3L, EIF4A1,
EIF4G1, EIF5A, ELAVL1, ELMO3, ELOB, ELOC, EMC1, EMD, ENDOD1, ENO1, EPB41L2, EPB41L5, EPHA2, EPHB2, EPHX1, EPPK1, EPRS1, EPS8, EPS8L2, EPS8L3, ERBB3, ERBIN, ERGIC1, ERGIC2, ERGIC3,
ERLEC1, ERLIN1, ERLIN2, ERO1A, ERP29, ESYT1, ESYT2, EWSR1, EXOC1, EXOC2, EXOC3, EXOC4, EXOC5, EXOC6, EXOC7, EXOC8, EXOSC10, EXPH5, EZR, FAF2, FAM120A, FAM162A, FAM186B, FANCD2, FANCI,
FAR1, FASN, FBXO22, FDFT1, FER, FERMT1, FGD3, FGD4, FH, FIG4, FIS1, FKBP8, FLG2, FLII, FLNA, FLNB, FLOT1, FNBP1L, FRMPD3, FSCN1, FUBP1, FUS, GAA, GADD45GIP1, GAK,
GALC, GANAB, GAPDH, GAPVD1, GBA1, GBF1, GCN1, GDI2, GDPD1, GEMIN4, GEMIN5, GID8, GIGYF1, GIGYF2, GLG1, GLS, GLUD1, GLUD2, GLYR1, GM2A, GNA11, GNAI1, GNAI2, GNAI3, GNAQ,
GNAS, GNB1, GNB2, GNB3, GNL3, GNPAT, GOLGA2, GOLGA7, GOLGB1, GOLIM4, GOLPH3, GOLPH3L, GOLT1B, GOPC, GOSR1, GOSR2, GPAT4, GPRC5A, GRB2, GRIPAP1, GRPEL1, GRTP1, GRWD1, GSK3A, GSK3B,
GSN, GSTP1, GTF2I, GTF3C3, GTF3C5, GTPBP1, GYS1, H1-1, H4C6, HACD2, HACD3, HADHA, HADHB, HAUS1, HAUS3, HAX1, HBA2, HCFC1, HDAC1, HDAC6, HEATR1, HEBP1, HECTD1, HGS, HIP1,
HIP1R, HK1, HLA-A, HLA-B, HLA-C, HM13, HMGB1, HNRNPA1, HNRNPA2B1, HNRNPA3, HNRNPAB, HNRNPC, HNRNPD, HNRNPDL, HNRNPF, HNRNPH1, HNRNPK, HNRNPL, HNRNPM, HNRNPR, HNRNPU, HNRNPUL1, HNRNPUL2, HOOK1, HOOK2,
HRNR, HSD17B12, HSD17B4, HSP90AA1, HSP90AB1, HSP90B1, HSPA1B, HSPA4, HSPA5, HSPA6, HSPA8, HSPA9, HSPB1, HSPBP1, HSPD1, HSPE1, HSPH1, HTATSF1, HTT, HUWE1, IARS1, IDS, IGF2BP1, IGF2BP3, IKBKE,
ILF2, ILF3, ILK, ILKAP, IMMT, IMPDH2, IPCEF1, IPO7, IPO8, IQGAP1, IQGAP2, IQGAP3, IRAK1, IRF9, IRS4, IST1, ITGA2, ITGAM, ITGB1, ITGB4, ITPK1, JAK1, JUP, KARS1, KHDRBS1,
KIF11, KIF1A, KIF20B, KIF2A, KIF4A, KIF5B, KIFC1, KLB, KLC1, KLC2, KLC4, KLHDC2, KLK10, KNTC1, KPNA2, KPNB1, KRT1, KRT10, KRT13, KRT14, KRT15, KRT16, KRT17, KRT18, KRT19,
KRT2, KRT4, KRT5, KRT6A, KRT6B, KRT7, KRT73, KRT77, KRT78, KRT8, KRT80, KRT9, KRTCAP2, KTN1, LAMB2, LAMP1, LAMP2, LAMTOR3, LANCL1, LARP1, LARP4B, LARS1, LDHA, LDHAL6A, LDHB,
LEMD3, LETM1, LGALS3BP, LGMN, LGR5, LIMA1, LIN7C, LMAN1, LMAN2, LMBR1, LMNA, LMO7, LPCAT1, LRBA, LRCH4, LRP10, LRPPRC, LRRC59, LSG1, LYN, LYPLAL1, LYZ, M6PR, MAD2L1, MAIP1,
MAP1B, MAP1S, MAP2K2, MAP2K3, MAP2K4, MAP3K11, MAPK1, MAPK13, MAPK14, MAPK3, MAPK7, MAPK8, MAPK8IP3, MAPKAPK2, MAPKAPK3, MAPRE1, MARCKS, MARK1, MARK2, MARK3, MARK4, MARS1, MATR3, MCM2, MDH2,
MDN1, MED12, MED13, MED13L, MED14, MED15, MED16, MED17, MED20, MED23, MED24, MED25, MED26, MED27, MED29, MED4, MED8, MED9, MELK, MET, MLEC, MLF2, MLLT11, MMS19, MOB1B,
MOGS, MON2, MOSPD2, MRE11, MSH6, MSN, MTA2, MTDH, MTOR, MTREX, MTX1, MVB12A, MVP, MYBBP1A, MYDGF, MYH10, MYH9, MYL6, MYO6, MYO7B, MYOF, NAAA, NACA, NAGLU, NAP1L1,
NAPA, NAPG, NAT10, NCAPG, NCLN, NCSTN, NDUFA13, NDUFA5, NDUFA8, NDUFAF3, NDUFAF4, NDUFS2, NDUFS3, NDUFS7, NEDD1, NEK6, NEK9, NEU1, NF1, NF2, NGLY1, NIBAN2, NIP7, NIPSNAP1, NKIRAS2,
NLRX1, NME2P1, NOMO1, NOMO3, NONO, NOP2, NOP58, NPM1, NQO2, NRAS, NRBP1, NSDHL, NSF, NSMCE3, NSUN2, NUAK1, NUCLEOLIN, NUDC, NUMA1, NUP205, NUP210, NUP50, NUP93, OAT, OSBP,
OSBPL10, OSBPL11, OSBPL3, OSBPL8, OXSR1, P4HB, PABPC1, PABPC4, PACSIN2, PARP1, PCBP1, PCBP2, PCNA, PCTP, PCYOX1, PDCD4, PDCD6, PDCD6IP, PDHB, PDIA3, PDIA4, PDPK1, PDS5A, PDS5B, PDZD8,
PFKP, PFN1, PGAM1, PGAM5, PGK1, PGRMC1, PGRMC2, PHB1, PHB2, PHGDH, PHLDA2, PHLDA3, PICK1, PIGK, PIK3C2B, PIK3R1, PIK3R4, PIKFYVE, PIM1, PIN1, PIP4K2A, PITPNA, PITPNB, PITPNM1, PKD2,
PKM, PKN1, PKN2, PLA2G4A, PLA2G4B, PLEC, PLEK2, PLEKHA1, PLEKHA2, PLEKHA5, PLEKHA7, PLEKHF2, PLEKHG3, PLEKHH1, PLIN3, PLP2, PLS1, PMF1, PNKD, POLDIP2, POLR1A, POLR1C, POLR2A, POLR2B, POLR2H,
PPIA, PPIB, PPIF, PPL, PPM1A, PPM1B, PPP1CA, PPP1CB, PPP1R7, PPP1R9B, PPP2CA, PPP2CB, PPP2R1A, PPP2R1B, PPP2R2A, PPP2R5C, PPP4R3A, PPP5C, PPP6C, PPT1, PRAF2, PRDX1, PRDX3, PRDX5, PRKAA1,
PRKAA2, PRKAB1, PRKAB2, PRKACA, PRKAG1, PRKAG2, PRKAR2A, PRKCA, PRKCD, PRKCSH, PRKDC, PRMT1, PRPF19, PRPF4, PRPF6, PRPF8, PSAP, PSEN1, PSMA2, PSMA4, PSMA6, PSMA7, PSMB1, PSMB4, PSMC1,
PSMC2, PSMC3, PSMC4, PSMC5, PSMC6, PSMD1, PSMD11, PSMD12, PSMD13, PSMD2, PSMD3, PSMD4, PSMD6, PTBP1, PTGES2, PTK2, PTK2B, PTOV1, PTP4A1, PTPN1, PTPN6, PTPN9, PTRH2, PUF60, PYCR2,
QARS, RAB10, RAB11A, RAB11B, RAB13, RAB14, RAB17, RAB18, RAB19, RAB1A, RAB1B, RAB20, RAB21, RAB23, RAB25, RAB2A, RAB2B, RAB33B, RAB35, RAB3GAP1, RAB3GAP2, RAB43, RAB4A, RAB5A, RAB5B,
RAB5C, RAB6A, RAB7A, RAB8A, RAB9A, RABAC1, RABEP1, RABGAP1, RABL2A, RABL3, RABL6, RAC1, RACGAP1, RACK1, RAD23A, RAD23B, RAD50, RAI14, RALA, RALB, RAN, RANBP1, RANBP17, RANBP2, RANBP9,
RANGAP1, RAP1A, RAP1GDS1, RAP2B, RAPGEF4, RARS1, RASL11A, RB1, RBBP4, RBBP7, RBMX, RBX1, RCN2, RDH11, RDH13, REPS1, RER1, RFC3, RFT1, RHEB, RHOA, RHOC, RHOF, RHOG, RHOT1,
RHOT2, RIC8A, RIF1, RIMS1, RIN1, RINT1, RMND1, RNF185, RNF5, ROCK1, RPA1, RPA2, RPA3, RPL10, RPL10A, RPL11, RPL12, RPL13, RPL13A, RPL14, RPL15, RPL17, RPL18, RPL18A, RPL19,
RPL21, RPL22, RPL23, RPL23A, RPL24, RPL26, RPL27, RPL27A, RPL29, RPL3, RPL30, RPL31, RPL35, RPL35A, RPL36, RPL37A, RPL4, RPL5, RPL6, RPL7, RPL7A, RPL8, RPLP0, RPLP1, RPLP2,
RPN1, RPN2, RPS10, RPS11, RPS12, RPS13, RPS14, RPS15A, RPS16, RPS18, RPS19, RPS2, RPS20, RPS21, RPS23, RPS24, RPS25, RPS26, RPS27, RPS28, RPS29, RPS3, RPS3A, RPS4X, RPS5,
RPS6, RPS6KA1, RPS6KA3, RPS6KA4, RPS6KA5, RPS6KA6, RPS7, RPS8, RPS9, RPSA, RRAS, RRAS2, RRBP1, RSF1, RSU1, RTN3, RTN4, RUFY1, RUVBL1, RUVBL2, S100A10, S100A11, S100A2, S100A8, S100A9,
SACK1H, SACM1L, SAR1A, SCAMP1, SCAMP2, SCAMP3, SCAMP4, SCARB2, SCCPDH, SCFD1, SCFD2, SCO2, SCP2, SCYL1, SDF4, SDHA, SEC22B, SEC23A, SEC31A, SEC61A1, SEC61B, SEC61G, SEC62, SEL1L, SELENBP1,
SEPTIN10, SEPTIN11, SEPTIN14, SEPTIN2, SEPTIN7, SEPTIN8, SEPTIN9, SERBP1, SERPINB12, SERPINF2, SERPINH1, SF3A1, SF3B1, SF3B2, SF3B3, SF3B4, SFN, SFPQ, SFT2D2, SFT2D3, SFXN1, SGK3, SGPL1, SH2D3A, SH3BP1,
SH3GL2, SH3GLB1, SH3GLB2, SHB, SHD, SHMT2, SIGMAR1, SIK2, SIK3, SIPA1L3, SKP1, SLC16A1, SLC1A5, SLC25A1, SLC25A10, SLC25A11, SLC25A12, SLC25A13, SLC25A18, SLC25A3, SLC25A33, SLC25A4, SLC25A5, SLC25A6, SLC2A1,
SLC30A9, SLC37A4, SLC3A2, SLC7A5, SMAD2, SMAD4, SMARCA4, SMC1A, SMC2, SMC3, SMC4, SNAP23, SNAP29, SNAPIN, SNF8, SNPH, SNRNP200, SNRNP40, SNRPA1, SNRPB2, SNRPD2, SNRPD3, SNRPE, SNRPF, SNTB2,
SNX1, SNX12, SNX13, SNX14, SNX15, SNX17, SNX2, SNX27, SNX3, SNX4, SNX5, SNX6, SNX7, SNX8, SNX9, SPAG5, SPC25, SPCS2, SPCS3, SPECC1L, SPR, SPTAN1, SPTBN1, SPTLC1, SPTLC2,
SQOR, SQSTM1, SRP14, SRP68, SRP72, SRP9, SRPK1, SRPRB, SRSF2, SSR1, SSR3, SSR4, ST13, STAG1, STAM, STAMBPL1, STARD10, STARD5, STARD7, STAT1, STAT2, STAT3, STAT5A, STAT5B, STAT6,
STAU1, STEAP3, STIP1, STK10, STK3, STK33, STK38, STK39, STK4, STOML2, STRAP, STT3A, STT3B, STUB1, STX12, STX16, STX17, STX18, STX3, STX4, STX5, STX7, STXBP2, STXBP3, SUB1,
SUCLA2, SURF4, SV2A, SWAP70, SYK, SYNCRIP, SYNE2, SYNGR1, SYNJ2BP, TACSTD2, TAGLN2, TANK, TAOK1, TAOK3, TAP1, TAP2, TARS2, TBC1D1, TBC1D10B, TBC1D15, TBC1D17, TBC1D4, TBC1D9B, TBCD, TBK1,
TBKBP1, TCP1, TEC, TECR, TELO2, TFG, TFRC, TGFBRAP1, TGM3, THOC2, TIMM10, TIMM13, TIMM23, TIMM50, TIMM8A, TIMM8B, TIMM9, TJP1, TJP2, TLN1, TLN2, TM9SF1, TM9SF2, TM9SF4, TMED1,
TMED10, TMED2, TMED9, TMEM109, TMEM161A, TMEM205, TMEM33, TMEM38B, TMX1, TNFAIP8, TNIK, TNK1, TNK2, TNPO1, TNPO2, TNPO3, TNS2, TOM1, TOMM22, TOMM70, TOR1AIP1, TP53BP1, TP53BP2, TPI1, TPM1,
TPM3, TPM4, TPR, TPX2, TRAFD1, TRAM1, TRAP1, TRAPPC3, TRAPPC4, TRAPPC5, TRIM24, TRIM28, TRIP13, TRRAP, TSC1, TSG101, TTC1, TTC19, TTI1, TTN, TUBA1B, TUBA1C, TUBA4A, TUBB, TUBB2A,
TUBB3, TUBB4A, TUBB4B, TUBB6, TUBGCP2, TUFM, TXLNA, TXLNG, TXN, TXNDC5, UBA52, UBC, UBE2C, UBE3C, UBL4A, UCHL3, UFL1, UGGT1, UHRF1, ULK3, UNC45A, UNC93B1, UPF1, UQCRC1, UQCRC2,
URGCP, USE1, USH1C, USO1, USP7, USP8, USP9X, UTRN, VAC14, VAMP1, VAMP2, VAMP3, VAMP7, VAMP8, VAPA, VAPB, VASP, VAT1, VAV2, VCP, VDAC1, VDAC2, VDAC3, VIM, VIPAS39,
VKORC1, VPS11, VPS16, VPS18, VPS25, VPS26A, VPS28, VPS29, VPS33A, VPS33B, VPS35, VPS36, VPS37B, VPS39, VPS45, VPS4A, VPS4B, VPS51, VPS52, VRK1, VTA1, VTI1A, WASF2, WASH2P, WASHC2A,
WASHC4, WASHC5, WASL, WDFY1, WDFY3, WLS, WRNIP1, XPO1, XPO4, XPO5, XPO7, XPOT, XRCC5, XRCC6, XRN2, YBEY, YBX1, YIF1A, YKT6, YME1L1, YWHAB, YWHAE, YWHAG, YWHAQ, YWHAZ,
ZFPL1, ZFYVE1, ZMPSTE24, ZNF326, ZNG1F, ZW10, ZWILCH, ZWINT

Link: http://www.ncbi.nlm.nih.gov/gene/10134
